# mmu-miR-3095-3p

Organism: Mus musculus
Source: DIANA-TarBase v9

Targets supported by HITS-CLIP (3):
Bhlhe41 Coro2a Vps54
